Organism: Macaca mulatta
Source: Gene Ontology annotations
Aspect: biological process
Evidence codes: IEA electronic annotation

Genes annotated directly (2):
- CYP8B1 (cytochrome P450 family 8 subfamily B member 1): involved in, IEA
- PTGIS (prostaglandin I2 synthase): involved in, IEA

Further genes annotated to more specific terms (119):
- A0A1D5QRA2
- ABCD1 (ATP binding cassette subfamily D member 1)
- ABCD2 (ATP binding cassette subfamily D member 2)
- ABCD3 (ATP binding cassette subfamily D member 3)
- ABHD1 (abhydrolase domain containing 1)
- ABHD2 (abhydrolase domain containing 2, acylglycerol lipase)
- ABHD3 (abhydrolase domain containing 3, phospholipase)
- ACACA (acetyl-CoA carboxylase alpha)
- ACACB (acetyl-CoA carboxylase beta)
- ACLY (ATP citrate lyase)
- ACOT7 (acyl-CoA thioesterase 7)
- ACOT8 (acyl-CoA thioesterase 8)
- ACOX2 (acyl-CoA oxidase 2)
- ACSBG1 (acyl-CoA synthetase bubblegum family member 1)
- ACSBG2 (acyl-CoA synthetase bubblegum family member 2)
- ACSF3 (acyl-CoA synthetase family member 3)
- ACSL4 (acyl-CoA synthetase long chain family member 4)
- ACSM1 (acyl-CoA synthetase medium chain family member 1)
- ACSM3 (acyl-CoA synthetase medium chain family member 3)
- ACSM4 (acyl-CoA synthetase medium chain family member 4)
- ACSM5 (acyl-CoA synthetase medium chain family member 5)
- AKR1D1 (aldo-keto reductase family 1 member D1)
- ALDH1A1 (aldehyde dehydrogenase 1 family member A1)
- ALDH1A2 (aldehyde dehydrogenase 1 family member A2)
- ALDH1A3 (aldehyde dehydrogenase 1 family member A3)
- ALOX12 (arachidonate 12-lipoxygenase, 12S type)
- ALOX12B (arachidonate 12-lipoxygenase, 12R type)
- ALOX15 (arachidonate 15-lipoxygenase)
- ALOX5 (arachidonate 5-lipoxygenase)
- ALOXE3 (arachidonate lipoxygenase 3)
- ASAH2 (N-acylsphingosine amidohydrolase 2)
- BAAT (bile acid-CoA:amino acid N-acyltransferase)
- CBR4 (carbonyl reductase 4)
- CD74 (CD74 molecule)
- CTHRC1 (collagen triple helix repeat containing 1)
- CYP27A1 (cytochrome P450 family 27 subfamily A member 1)
- CYP39A1 (cytochrome P450 family 39 subfamily A member 1)
- CYP7A1 (cytochrome P450 family 7 subfamily A member 1)
- CYP7B1 (cytochrome P450 family 7 subfamily B member 1)
- DAGLB (diacylglycerol lipase beta)
- DHRS3 (dehydrogenase/reductase 3)
- DHRS9 (dehydrogenase/reductase 9)
- EHHADH (enoyl-CoA hydratase and 3-hydroxyacyl CoA dehydrogenase)
- ELOVL1 (ELOVL fatty acid elongase 1)
- ELOVL2 (ELOVL fatty acid elongase 2)
- ELOVL3 (ELOVL fatty acid elongase 3)
- ELOVL4 (ELOVL fatty acid elongase 4)
- ELOVL5 (ELOVL fatty acid elongase 5)
- ELOVL6 (ELOVL fatty acid elongase 6)
- ELOVL7 (ELOVL fatty acid elongase 7)
- FADS1 (fatty acid desaturase 1)
- FADS2 (fatty acid desaturase 2)
- FADS3 (fatty acid desaturase 3)
- FASN (fatty acid synthase)
- GAMT (guanidinoacetate N-methyltransferase)
- GATM (glycine amidinotransferase)
- GSTM2 (glutathione S-transferase mu 2)
- GSTM4 (glutathione S-transferase mu 4)
- GSTP1 (glutathione S-transferase pi 1)
- HACD1 (3-hydroxyacyl-CoA dehydratase 1)
- HACD2 (3-hydroxyacyl-CoA dehydratase 2)
- HACD3 (3-hydroxyacyl-CoA dehydratase 3)
- HACD4 (3-hydroxyacyl-CoA dehydratase 4)
- HSD17B10 (hydroxysteroid 17-beta dehydrogenase 10)
- HSD17B12 (hydroxysteroid 17-beta dehydrogenase 12)
- HSD17B4 (hydroxysteroid 17-beta dehydrogenase 4)
- HSD17B8 (hydroxysteroid 17-beta dehydrogenase 8)
- LIPC (lipase C, hepatic type)
- LIPG (lipase G, endothelial type)
- LOC696244 (acyl-coenzyme A synthetase ACSM2B, mitochondrial)
- LOC697753
- LOC717517 (group 10 secretory phospholipase A2)
- LPL (lipoprotein lipase)
- LTC4S (leukotriene C4 synthase)
- MCAT (malonyl-CoA-acyl carrier protein transacylase)
- ME3 (malic enzyme 3)
- MED8 (mediator complex subunit 8)
- MLYCD (malonyl-CoA decarboxylase)
- MTHFD1L (methylenetetrahydrofolate dehydrogenase (NADP+ dependent) 1 like)
- MTHFD2 (methylenetetrahydrofolate dehydrogenase (NADP+ dependent) 2, methenyltetrahydrofolate cyclohydrolase)
- NDUFAB1 (NADH:ubiquinone oxidoreductase subunit AB1)
- OSBPL1A (oxysterol binding protein like 1A)
- OSBPL2 (oxysterol binding protein like 2)
- OSBPL3 (oxysterol binding protein like 3)
- OSBPL6 (oxysterol binding protein like 6)
- OSBPL7 (oxysterol binding protein like 7)
- OSGIN1 (oxidative stress induced growth inhibitor 1)
- OXSM (3-oxoacyl-ACP synthase, mitochondrial)
- PARK7 (Parkinsonism associated deglycase)
- PARP6 (poly(ADP-ribose) polymerase family member 6)
- PKM (pyruvate kinase M1/2)
- PLA2G1B (phospholipase A2 group IB)
- PLA2G4A (phospholipase A2 group IVA)
- PNLIP (pancreatic lipase)
- PNLIPRP1 (pancreatic lipase related protein 1)
- PNLIPRP2 (pancreatic lipase related protein 2)
- PNLIPRP3 (pancreatic lipase related protein 3)
- PNPLA8 (patatin like phospholipase domain containing 8)
- PRXL2B (peroxiredoxin like 2B)
- PTGDS (prostaglandin D2 synthase)
- PTGES (prostaglandin E synthase)
- PTGES2 (prostaglandin E synthase 2)
- PTGES3 (prostaglandin E synthase 3)
- PTGS1 (prostaglandin-endoperoxide synthase 1)
- PTGS2 (prostaglandin-endoperoxide synthase 2)
- RBP1 (retinol binding protein 1)
- RPP14 (ribonuclease P/MRP subunit p14)
- SCD (stearoyl-CoA desaturase)
- SCD5 (stearoyl-CoA desaturase 5)
- SCP2 (sterol carrier protein 2)
- SDS (serine dehydratase)
- SHMT2 (serine hydroxymethyltransferase 2)
- SLC27A2 (solute carrier family 27 member 2)
- SLC27A5 (solute carrier family 27 member 5)
- SRR (serine racemase)
- TBXAS1 (thromboxane A synthase 1)
- TECR (trans-2,3-enoyl-CoA reductase)
- TECRL (trans-2,3-enoyl-CoA reductase like)
- TMEM135 (transmembrane protein 135)

GO term: monocarboxylic acid biosynthetic process
The chemical reactions and pathways resulting in the formation of monocarboxylic acids, any organic acid containing one carboxyl (-COOH) group.
Identifier: GO:0072330
Synonyms: monocarboxylic acid anabolism; monocarboxylic acid biosynthesis; monocarboxylic acid formation; monocarboxylic acid synthesis
Parent terms: is a monocarboxylic acid metabolic process; is a carboxylic acid biosynthetic process
Child terms with annotated genes: retinoic acid biosynthetic process (6); creatine biosynthetic process (2); fatty acid biosynthetic process (88); bile acid biosynthetic process (17); formate biosynthetic process (3); lactate biosynthetic process (1); pyruvate biosynthetic process (5); glycolate biosynthetic process (1)
